microRNA set: MRPL44
Species: Homo sapiens
Database: miEAA, miRTarBase mature

microRNAs (54):
- hsa-miR-101-3p
- hsa-miR-1237-5p
- hsa-miR-128-3p
- hsa-miR-1294
- hsa-miR-149-3p
- hsa-miR-1908-5p
- hsa-miR-205-5p
- hsa-miR-3180
- hsa-miR-3180-3p
- hsa-miR-3196
- hsa-miR-328-5p
- hsa-miR-3689d
- hsa-miR-377-5p
- hsa-miR-3973
- hsa-miR-4271
- hsa-miR-4316
- hsa-miR-4321
- hsa-miR-4488
- hsa-miR-452-3p
- hsa-miR-4537
- hsa-miR-455-3p
- hsa-miR-4677-3p
- hsa-miR-4697-5p
- hsa-miR-4706
- hsa-miR-4716-3p
- hsa-miR-4725-3p
- hsa-miR-4728-5p
- hsa-miR-4749-5p
- hsa-miR-4781-5p
- hsa-miR-520g-3p
- hsa-miR-520h
- hsa-miR-607
- hsa-miR-6086
- hsa-miR-6134
- hsa-miR-625-5p
- hsa-miR-649
- hsa-miR-6499-3p
- hsa-miR-6516-5p
- hsa-miR-663a
- hsa-miR-6777-5p
- hsa-miR-6780b-5p
- hsa-miR-6785-5p
- hsa-miR-6787-5p
- hsa-miR-6794-5p
- hsa-miR-6816-5p
- hsa-miR-6825-5p
- hsa-miR-6851-5p
- hsa-miR-6868-3p
- hsa-miR-6880-5p
- hsa-miR-6883-5p
- hsa-miR-6885-5p
- hsa-miR-6889-5p
- hsa-miR-7847-3p
- hsa-miR-7854-3p
